Organism: Homo sapiens
Source: Harmonizome dataset GO Biological Process Annotations 2025
Set type: biological process
Association: gene-biological process associations from curated gene annotations
Measurement: association by literature curation

Genes (100):
- P3H1 (prolyl 3-hydroxylase 1)
- IL12A (interleukin 12A)
- CD33 (CD33 molecule)
- PER2 (period circadian regulator 2)
- HMGCR (3-hydroxy-3-methylglutaryl-CoA reductase)
- BMP6 (bone morphogenetic protein 6)
- TGFB1 (transforming growth factor beta 1)
- IL1A (interleukin 1 alpha)
- RAPGEF3 (Rap guanine nucleotide exchange factor 3)
- ADAM9 (ADAM metallopeptidase domain 9)
- FGG (fibrinogen gamma chain)
- SYTL4 (synaptotagmin like 4)
- SIRT6 (sirtuin 6)
- UNC13B (unc-13 homolog B)
- TTR (transthyretin)
- NANOS2 (nanos C2HC-type zinc finger 2)
- CD2AP (CD2 associated protein)
- DRD2 (dopamine receptor D2)
- RHBDF2 (rhomboid 5 homolog 2)
- SLC8B1 (solute carrier family 8 member B1)
- RHBDF1 (rhomboid 5 homolog 1)
- ADTRP (androgen dependent TFPI regulating protein)
- MTNR1B (melatonin receptor 1B)
- MYO18A (myosin XVIIIA)
- PPID (peptidylprolyl isomerase D)
- G6PC2 (glucose-6-phosphatase catalytic subunit 2)
- HNF1A (HNF1 homeobox A)
- ANKRD1 (ankyrin repeat domain 1)
- KCNJ11 (potassium inwardly rectifying channel subfamily J member 11)
- SLC12A2 (solute carrier family 12 member 2)
- CELA2A (chymotrypsin like elastase 2A)
- TGFB2 (transforming growth factor beta 2)
- GOLPH3L (golgi phosphoprotein 3 like)
- ADCY8 (adenylate cyclase 8)
- MAP4K2 (mitogen-activated protein kinase kinase kinase kinase 2)
- APBB3 (amyloid beta precursor protein binding family B member 3)
- SERGEF (secretion regulating guanine nucleotide exchange factor)
- GOLPH3 (golgi phosphoprotein 3)
- RFX3 (regulatory factor X3)
- GIPR (gastric inhibitory polypeptide receptor)
- ANG (angiogenin)
- ABCG1 (ATP binding cassette subfamily G member 1)
- C1QTNF1 (C1q and TNF related 1)
- APBB1 (amyloid beta precursor protein binding family B member 1)
- IER3IP1 (immediate early response 3 interacting protein 1)
- UQCC2 (ubiquinol-cytochrome c reductase complex assembly factor 2)
- DRD4 (dopamine receptor D4)
- SYT7 (synaptotagmin 7)
- ATP13A2 (ATPase cation transporting 13A2)
- IL6 (interleukin 6)
- FGB (fibrinogen beta chain)
- EIPR1 (EARP complex and GARP complex interacting protein 1)
- ADAM8 (ADAM metallopeptidase domain 8)
- SAA2 (serum amyloid A2)
- PICK1 (protein interacting with PRKCA 1)
- APOE (apolipoprotein E)
- MYOM1 (myomesin 1)
- GNAS (GNAS complex locus)
- SLC25A22 (solute carrier family 25 member 22)
- SNAP25 (synaptosome associated protein 25)
- KCNA5 (potassium voltage-gated channel subfamily A member 5)
- FGA (fibrinogen alpha chain)
- FRMD4A (FERM domain containing 4A)
- DNM1L (dynamin 1L)
- NEUROD1 (neuronal differentiation 1)
- DRD3 (dopamine receptor D3)
- ERP29 (endoplasmic reticulum protein 29)
- TMED10 (transmembrane p24 trafficking protein 10)
- DNAJC1 (DnaJ heat shock protein family (Hsp40) member C1)
- PPP3CB (protein phosphatase 3 catalytic subunit beta)
- ARFIP1 (ARF interacting protein 1)
- IL1B (interleukin 1 beta)
- PPIA (peptidylprolyl isomerase A)
- CYP51A1 (cytochrome P450 family 51 subfamily A member 1)
- ALOX5 (arachidonate 5-lipoxygenase)
- RAPGEF4 (Rap guanine nucleotide exchange factor 4)
- MYH10 (myosin heavy chain 10)
- BMAL1 (basic helix-loop-helix ARNT like 1)
- STX1A (syntaxin 1A)
- ACHE (acetylcholinesterase (Yt blood group))
- RFX6 (regulatory factor X6)
- IL12B (interleukin 12B)
- GCG (glucagon)
- CLOCK (clock circadian regulator)
- TGFB3 (transforming growth factor beta 3)
- TNF (tumor necrosis factor)
- INS (insulin)
- RSAD2 (radical S-adenosyl methionine domain containing 2)
- DPH3 (diphthamide biosynthesis 3)
- ARF6 (ARF GTPase 6)
- EXPH5 (exophilin 5)
- TFAP2B (transcription factor AP-2 beta)
- HADH (hydroxyacyl-CoA dehydrogenase)
- PLA2G1B (phospholipase A2 group IB)
- CCL5 (C-C motif chemokine ligand 5)
- ENSA (endosulfine alpha)
- TREM2 (triggering receptor expressed on myeloid cells 2)
- IFNG (interferon gamma)
- IGF1 (insulin like growth factor 1)
- SSTR5 (somatostatin receptor 5)

Gene list: regulation of protein secretion
Any process that modulates the frequency, rate or extent of the controlled release of a protein from a cell. (Gene Ontology, GO_0050708)
Link: http://amigo.geneontology.org/amigo/term/GO:0050708
